microRNA set: positive regulation of transcription involved in meiotic cell cycle (GO:0051039)
Species: Homo sapiens
Database: miEAA, GO Annotations indirect mature

microRNAs (2):
hsa-miR-26b-5p hsa-miR-1-3p
